Organism: Drosophila melanogaster
Source: Alliance of Genome Resources disease annotations
Evidence codes: IEA electronic annotation

Associated genes (1):
- arm (armadillo): implicated via orthology, IEA based on Jup (Mmu)

Disease: epidermolytic hyperkeratosis
An ichthyosis that is characterized by generalized erythema, skin blisters and skin fragility, manifested at birth.
Identifier: DOID:4603
Synonyms: BCIE; BIE; bullous congenital ichthyosiform erythroderma; bullous erythroderma ichthyosiforme; bullous erythroderma ichthyosiformis congenita of Brocq; bullous ichthyosiform erythroderma
Parent terms: is a ichthyosis; is a Genetic Skin Diseases
